Organism: Homo sapiens
Source: ChEA3, ARCHS4 co-expression library
Content: the 300 genes whose expression follows the factor's most closely across public RNA-seq samples

Co-expressed genes (300):
NTN3, RPS15AP3, PCDH15, PCIF1, LARP1P1, GSTO2, TMEM256P1, MEGF11, ODAD2P1, PRICKLE1, TRIM67, RAB11FIP1P1, VDAC2P3, KRTAP7-1, KLK15, PDE7B, CHAD, PA2G4P4, SGMS1, SNRPCP4, DIPK1A, MARK3, CCDC50, MIER2, LRRTM2,
RPS3AP34, ZNF728, EHD3, VAX2, ATG2A, RERGL, KIAA1549, CRAT, FBXL9P, ZNF729, PPP4R3C, MEIS3P1, PPP1R9A, ADAM33, EIF4A1P8, ACTBP7, ANKRD52, GAB1, DGKI, FAM182B, DSCAM, DBX2, NEU4, PDZD2, TRIT1,
NFXL1, ZNF462, LAGE3P1, RNGTTP1, OR4K8P, KLHL25, CYP4F24P, ZNF705A, RSAD1, SPOCK1, TIGD4, BIVM-ERCC5, AKR1B1P2, SMOC1, ZNF736, RALGDS, PNMA5, CCNI2, CD200R1L, MTCYBP3, ADCY8, TRMT44, GAL3ST1, PLPP4, WFS1,
PLPPR5, SNRPCP9, ZNF621, CACNG5, ZDHHC22, TMEM14EP, ZFP14, NUTF2P6, RIMKLBP2, RNF19A, LRRN4, LRRC4C, GSDME, SNX19, DLGAP1, AKR1B1P1, ZKSCAN8, MZF1, AMZ1, CDR1, PROX2, DCAF12L2, AGTRAP, REST, YRDCP2,
ASIC4, ABHD2, MPPED2, ATCAY, SYNRG, RGS7, PA2G4P1, LMBR1, TOPAZ1, STK32B, APOD, HTRA1, VGLL4, OTOGL, SPDYE7P, OMG, SEPSECS, GABBR1, ARL6, C1QL2, BCAN, GOLPH3, TSPYL4, DNAJB1, HSPA12A,
NSFP1, SCD5, ZNF483, ATP8B2, ANAPC5, ANKS1A, STAU1, CD248, UBE2D4, BCL6, TNR, TSPY7P, MTSS1, TFDP3, CPE, MAGI2, MTND2P2, NAA11, ABCC10, DNAJC28, NEMF, MROH9, ST8SIA3, ZDHHC17, ETNPPL,
PCDHGC3, POLR2KP1, PHB1P6, DNER, URGCP, ABHD17AP5, VCAN, MATCAP1, CCDC63, SNX19P3, ZCCHC14, CA10, CDK16, MRAP2, KIAA1958, OR10AE1P, CHRM1, TMEM39A, SMC1B, ZNF676, ZNF780B, ZNF510, VWC2, KCNAB1, STARD9,
PPM1L, FTH1P24, MID2, DYNC1LI2, G6PC2, FOXJ2, APBA2, KBTBD11, ERO1B, ATG7, KCNMA1, MEIS3P2, OOEP, IMPA1, CNTN1, SLC6A1, GDF9, EPN2, NLRP9, SCG3, BBS2, RUBCN, TNK2, LMBRD1, GRAMD4P7,
PABPC1L2A, SLCO1C1, NUDT16L2P, SLC30A8, SHISA4, COBL, ALDOC, NLRP13, COG5, ANKRD31, MCU, HECTD4, PAM, TSHZ1, PPP2R2B, ANO3, TPBGL, MPV17L2, PATE4, ISCA1, LRP1B, ARSL, PARD6A, FGGY, UQCRHP4,
NLRP4, OR13A1, GAD2, MINDY1, SYT16, TCEANC, SDAD1P2, RNF141, PROX1, ASZ1, ARFIP1, INTS4, SYNE1, USP2, ZP4, NKAIN4, ZNF840P, TUBBP5, PRELID3A, ABLIM1, ABCC8, DDI2, ATP6V0A1, RASSF4, MYH15,
ACCSL, MSRA, IDNK, ZNF365, DPPA3, ACTL8, KHDC3L, TDRD1, PLPPR1, RNF180, IGSF23, SIRT2, BOLA1, MTND1P32, TUBB7P, KPNA7, SPRY2, TMOD1, SLC22A17, SOX8, UNC80, ARHGAP20, SCGN, GPRC5B, ZP2,
SLC39A12, ARAP2, ACOT6, TUBB8B, NALCN, SMIM45, DIPK1C, ZHX1, CCP110, GOLM2, ACTG1P22, FBXL4, UNC13C, BEST3, CASR, GYG1, NCAM1, HRNR, RAMP1, PDE6C, SCN3A, TBC1D3P5, ABCA3, DPPA5, LARP1B

Transcription factor: ZNF727 (zinc finger protein 727)
